Organism: Homo sapiens
Source: Harmonizome dataset HPO Gene-Disease Associations
Set type: phenotype
Association: gene-phenotype associations by mapping disease genes to disease phenotypes
Measurement: association by data aggregation

Genes (66):
- ADAMTSL4 (ADAMTS like 4)
- ANKRD11 (ankyrin repeat domain 11)
- ARL6 (ARF like GTPase 6)
- BBS1 (Bardet-Biedl syndrome 1)
- BBS10 (Bardet-Biedl syndrome 10)
- BBS12 (Bardet-Biedl syndrome 12)
- BBS2 (Bardet-Biedl syndrome 2)
- BBS4 (Bardet-Biedl syndrome 4)
- BBS5 (Bardet-Biedl syndrome 5)
- BBS7 (Bardet-Biedl syndrome 7)
- BBS9 (Bardet-Biedl syndrome 9)
- BRCA2 (BRCA2 DNA repair associated)
- BRIP1 (BRCA1 interacting DNA helicase 1)
- CACNA1F (calcium voltage-gated channel subunit alpha1 F)
- CC2D2A (coiled-coil and C2 domain containing 2A)
- CEP290 (centrosomal protein 290)
- CHMP1A (charged multivesicular body protein 1A)
- CHRDL1 (chordin like 1)
- CLDN16 (claudin 16)
- CLRN1 (clarin 1)
- COL11A1 (collagen type XI alpha 1 chain)
- COL9A1 (collagen type IX alpha 1 chain)
- COL9A2 (collagen type IX alpha 2 chain)
- COL9A3 (collagen type IX alpha 3 chain)
- ERCC4 (ERCC excision repair 4, endonuclease catalytic subunit)
- FANCA (FA complementation group A)
- FANCB (FA complementation group B)
- FANCC (FA complementation group C)
- FANCD2 (FA complementation group D2)
- FANCE (FA complementation group E)
- FANCF (FA complementation group F)
- FANCG (FA complementation group G)
- FANCI (FA complementation group I)
- FANCL (FA complementation group L)
- FANCM (FA complementation group M)
- FBN1 (fibrillin 1)
- GNPTAB (N-acetylglucosamine-1-phosphate transferase subunits alpha and beta)
- GPR143 (G protein-coupled receptor 143)
- HARS1 (histidyl-tRNA synthetase 1)
- IFT27 (intraflagellar transport 27)
- KCNV2 (potassium voltage-gated channel modifier subfamily V member 2)
- LZTFL1 (leucine zipper transcription factor like 1)
- MBD5 (methyl-CpG binding domain protein 5)
- MBTPS2 (membrane bound transcription factor peptidase, site 2)
- MIR184 (microRNA 184)
- MKKS (MKKS centrosomal shuttling protein)
- MKS1 (MKS transition zone complex subunit 1)
- MT-TS2 (mitochondrially encoded tRNA serine 2 (AGU/C))
- NIPBL (NIPBL cohesin loading factor)
- PALB2 (partner and localizer of BRCA2)
- PCYT1A (phosphate cytidylyltransferase 1A, choline)
- PIEZO2 (piezo type mechanosensitive ion channel component 2)
- RAD51C (RAD51 paralog C)
- SLX4 (SLX4 structure-specific endonuclease subunit)
- SMARCAL1 (SNF2 related chromatin remodeling annealing helicase 1)
- TBC1D7 (TBC1 domain family member 7)
- TBCE (tubulin folding cofactor E)
- TCF4 (transcription factor 4)
- TEAD1 (TEA domain transcription factor 1)
- TRIM32 (tripartite motif containing 32)
- TRIM37 (tripartite motif containing 37)
- TTC8 (tetratricopeptide repeat domain 8)
- TYR (tyrosinase)
- UBE3B (ubiquitin protein ligase E3B)
- VSX1 (visual system homeobox 1)
- WDPCP (WD repeat containing planar cell polarity effector)

Gene list: astigmatism
Unequal curvature of the refractive surfaces of the eye. Thus a point source of light cannot be brought to a point focus on the retina but is spread over a more or less diffuse area. This results from the radius of curvature in one plane being longer or shorter than the radius at right angles to it. (Dorland, 27th ed). (Experimental Factor Ontology, EFO_0004222)
Link: http://compbio.charite.de/hpoweb/showterm?id=HP:0000483
